# Myst2 (K(lysine) acetyltransferase 7)

Organism: Mus musculus
Source: RegNetwork

Targets (2):
Nanog, Pou5f1
